PID_MYC_REPRESS_PATHWAY
Rattus norvegicus, MSigDB C2, Enrichment Map gene sets

Note: members projected from human orthologs

Genes (58):
- Smad4 (SMAD family member 4)
- Gtf2h2 (general transcription factor IIH subunit 2)
- Cdkn1b (cyclin-dependent kinase inhibitor 1B)
- Ccl5 (C-C motif chemokine ligand 5)
- Nfyc (nuclear transcription factor Y subunit gamma)
- Aldh9a1 (aldehyde dehydrogenase 9 family, member A1)
- Spi1 (Spi-1 proto-oncogene)
- Brca1 (BRCA1, DNA repair associated)
- Myc (MYC proto-oncogene, bHLH transcription factor)
- Wnt5a (Wnt family member 5A)
- Ndrg1 (N-myc downstream regulated 1)
- Hmgcs2 (3-hydroxy-3-methylglutaryl-CoA synthase 2)
- Pdgfrb (platelet derived growth factor receptor beta)
- Dntt (DNA nucleotidylexotransferase)
- Csde1 (cold shock domain containing E1)
- Col1a2 (collagen type I alpha 2 chain)
- Bcl2 (BCL2, apoptosis regulator)
- Erbb2 (erb-b2 receptor tyrosine kinase 2)
- Rbl1 (RB transcriptional corepressor like 1)
- Slc11a1 (solute carrier family 11 member 1)
- Zfp36l1 (zinc finger protein 36, C3H type-like 1)
- Sfrp1 (secreted frizzled-related protein 1)
- Sp1 (Sp1 transcription factor)
- Tbp (TATA box binding protein)
- Nfyb (nuclear transcription factor Y subunit beta)
- Foxo3 (forkhead box O3)
- Ddit3 (DNA-damage inducible transcript 3)
- Itgb1 (integrin subunit beta 1)
- Sfxn3 (sideroflexin 3)
- Nfya (nuclear transcription factor Y subunit alpha)
- Dkk1 (dickkopf WNT signaling pathway inhibitor 1)
- Dnmt3a (DNA methyltransferase 3 alpha)
- Ptpa (protein phosphatase 2 phosphatase activator)
- Smad3 (SMAD family member 3)
- Tsc2 (TSC complex subunit 2)
- Itgb4 (integrin subunit beta 4)
- Fth1 (ferritin heavy chain 1)
- Cdkn1a (cyclin-dependent kinase inhibitor 1A)
- Max (MYC associated transcriptional regulator X)
- Gadd45a (growth arrest and DNA-damage-inducible, alpha)
- Cflar (CASP8 and FADD-like apoptosis regulator)
- Smad2 (SMAD family member 2)
- Ccnd1 (cyclin D1)
- Hdac3 (histone deacetylase 3)
- Zbtb17 (zinc finger and BTB domain containing 17)
- Ndrg2 (NDRG family member 2)
- Tmem126a (transmembrane protein 126A)
- Cdkn2b (cyclin-dependent kinase inhibitor 2B)
- Gfi1 (growth factor independent 1 transcriptional repressor)
- Creb1 (cAMP responsive element binding protein 1)
- Cebpa (CCAAT/enhancer binding protein alpha)
- Tjp2 (tight junction protein 2)
- Id2 (inhibitor of DNA binding 2)
- Hdac1 (histone deacetylase 1)
- Irf8 (interferon regulatory factor 8)
- Lgals1 (galectin 1)
- Itga6 (integrin subunit alpha 6)
- Clu (clusterin)
